folic acid transport
Gallus gallus, Gene Ontology annotations

The directed movement of folic acid (pteroylglutamic acid) into, out of or within a cell, or between cells, by means of some agent such as a transporter or pore. Folic acid is widely distributed as a member of the vitamin B complex and is essential for the synthesis of purine and pyrimidines.

Identifier: GO:0015884
Synonyms: folate transport; vitamin B9 transport; vitamin M transport
Parent terms: is a dicarboxylic acid transport; is a vitamin transport; is a modified amino acid transport
Child terms with annotated genes: folate transmembrane transport (4)
Aspect: biological process
Evidence codes: IBA biological aspect of ancestor; IEA electronic annotation

Genes annotated directly (4):
- FOLR1 (folate receptor 1): involved in, IBA
- FOLR3 (folate receptor gamma): involved in, IBA
- SLC46A1 (solute carrier family 46 member 1): involved in, IEA
- SLC19A1 (solute carrier family 19 member 1): involved in, IEA

Further genes annotated to more specific terms (2):
ABCC5, LRP2
